# Angiotensin Metabolism

Organism: Homo sapiens
Source: SMPDB, Enrichment Map gene sets

Genes (3):
AGT, REN, ACE

Identifier: SMP0000587
